Organism: Sus scrofa
Source: Gene Ontology annotations
Aspect: biological process
Evidence codes: IBA biological aspect of ancestor; IEA electronic annotation

Genes annotated directly (3):
- WRAP53 (WD repeat containing antisense to TP53): involved in, IBA; IEA
- USPL1 (ubiquitin specific peptidase like 1): involved in, IEA; IBA
- ZPR1 (ZPR1 zinc finger): involved in, IEA

GO term: Cajal body organization
A process that is carried out at the cellular level which results in the assembly, arrangement of constituent parts, or disassembly of Cajal bodies, nuclear bodies that appear ultrastructurally as a tangle of coiled, electron-dense threads roughly 0.5 micrometers in diameter and are enriched in ribonucleoproteins, and certain general RNA polymerase II transcription factors.
Identifier: GO:0030576
Synonyms: Cajal body organisation
Parent terms: is a nuclear body organization
